ARID2 (AT-rich interaction domain 2)
Homo sapiens, ChEA3 tissue library, urinary

Content: genes co-expressed with the factor in samples of this tissue

Co-expressed genes (300):
ZMYM2, BPTF, KMT2C, USP34, NF1, ZNF292, SCAF11, TET2, CHD9, ATF7IP, MON2, BIRC6, MGA, HELZ, BRWD3, SOS1, BAZ2B, ARID1B, ATAD2B, RFX7, RP11-274B21.1, ZNF407, VPS13B, SPG11, RALGAPA1,
MLLT10, DICER1, OMG, KDM5A, PCF11, CHD6, ZFC3H1, ASH1L, RELCH, BLTP1, MKLN1, USP15, TNRC6B, ALMS1, PCM1, BRAF, NCOA2, CHD2, USF3, HECTD1, DMTF1, VPS13C, NIPBL, SMG1, RAB11FIP1P1,
MLH3, RP11-393I2.2, ZNF33A, SUPT20H, SMCHD1, RC3H1, AKAP11, VPS13D, SBNO1, UBR2, CEP192, SETD2, DOP1A, BRD10, RP1-37M3.8, FRYL, PGAP1, REV1, TIGD1, MBD5, TOGARAM1, RP11-420A21.1, NHLRC2, MAML3, INSYN2A,
NFAT5, SNX13, MRTFB, PBRM1, MYCBP2, KMT2A, AKAP9, COX5BP3, PIAS1, ZNF708, PIKFYVE, CEP350, CCNT2, ZNF81, ZNF107, ATG2B, AGO4, REV3L, TNKS2, SP1, SMG1P3, ERCC6, ZNF91, FBXL4, PAN3,
AFF4, LCOR, OGT, DENND4A, EP300, KMT2E, PBX1, LRBA, ZFYVE16, CLOCK, PSME4, TSHZ2, ZNF254, JMJD1C, LNPEP, UBR1, ARHGAP32, TNKS, TRIP11, ZDHHC21, PARP8, UBR5, LPP, VPS8, HERC1,
FNTA, REL, AP004289.2, AQR, TBCK, INTS6L, ICE2, KRIT1, LATS1, TULP4, ALG13, RP11-162G10.1, GTF2I, INO80D, RP11-351O1.4, ZNF460, CDK13, RP11-255H23.2, PPP6R3, PHF3, PHIP, ZFP62, ANKHD1, RPL9P30, RABGAP1L,
ZNF75BP, SMG1P1, PUM2, ZNF160, RP11-705C15.2, RUFY2, SLF2, UBN2, RP11-177N22.2, RAD51B, CCSER1, RNF111, ZNF655, RFX3, CILK1, CLASP2, MBTD1, ATP7A, ZNF780B, PDS5A, WDFY3, CPLANE1, SMAD4, ZBTB37, RP11-332O19.2,
RICTOR, DDHD1, PTPN13, GDAP2, HEATR5B, SETD5, ZNF776, RP11-1023L17.1, ZBED6, DDX18P5, BMPR2, TP53BP1, TPP2, YLPM1, FAM117B, NDUFS5P1, RESF1, TNPO1P1, POU2F1, STXBP5, POC1B, ERBIN, ATRX, PIK3C3, POU5F2,
ARFGEF1, ANKRD17, FBXO38, CNTRL, SETX, SPICE1, ERCC6L2, DGKH, RP5-1049G16.4, ZNF43, LRRTM2, TBL1XR1, LRRN3, RP11-632K20.7, ZNF484, DDX6, RP11-22B10.3, FNBP4, ADNP, TET3, NUFIP2, SPDYE16, CDIN1, N4BP2, SESTD1,
AP000769.1, TTC17, ARHGAP5, STON2, ZNF680, QSER1, BNIP3P42, SYNRG, ZNF562, GRK3, ZNF586, VCPIP1, ZNF800, OGA, RP11-74D7.1, ZNF493, ZNF417, HNRNPRP1, RP11-631M21.7, TRERF1, BICRAL, BNIP3P10, DMXL2, INTS6, MED13,
NPEPPS, PDS5B, DDX18P1, NOTCH2NLA, WDR7, PRRC2C, BCAS3, PHF20L1, MAK, DDX3P1, ZNF207, UBR4, IKZF2, RALGAPB, AC007000.10, MAP4K5, KANSL1, ZNF507, CEP162, ZKSCAN1, EMSY, MCM9, RP11-176H8.1, ZNF808, COG3,
NCOA3, TRIM13, AC003989.4, RP11-160A9.3, PUS7L, ZNF652, PSMD10P1, FER, RP11-124L9.2, LONP2, ARAP2, RP11-454F8.2, KIDINS220, APC, GPR22, DMXL1, ZFP14, KDM5B, KATNBL1, ELK4, SZT2, ZNF528, MED13L, ZNF236, UBE4A
